# PIPENZOLATE

Organism: Homo sapiens
Source: Probes & Drugs

Targets (5):
- CHRM1 (cholinergic receptor muscarinic 1): biochemical pActivity 7.64
- KCNH2 (potassium voltage-gated channel subfamily H member 2): biochemical pActivity 6.01
- CHRM2 (cholinergic receptor muscarinic 2): cellular pActivity 7.64
- HRH1 (histamine receptor H1): biochemical pActivity 4.57
- CHRM3 (cholinergic receptor muscarinic 3): biochemical pActivity 7.72
